Organism: Homo sapiens
Source: Enrichr library DisGeNET
Set type: genes associated with a disease
Resource: https://www.disgenet.org

Genes (23):
- SPP1 (secreted phosphoprotein 1)
- ERVK-12 (endogenous retrovirus group K member 12)
- MUC16 (mucin 16, cell surface associated)
- GALT (galactose-1-phosphate uridylyltransferase)
- VEZT (vezatin, adherens junctions transmembrane protein)
- ERVK-11 (endogenous retrovirus group K member 11)
- CD274 (CD274 molecule)
- ERVK-22 (endogenous retrovirus group K member 22)
- GDF9 (growth differentiation factor 9)
- CXCR3 (C-X-C motif chemokine receptor 3)
- TACSTD2 (tumor associated calcium signal transducer 2)
- EPCAM (epithelial cell adhesion molecule)
- CGA (glycoprotein hormones, alpha polypeptide)
- CASTOR3P (CASTOR family member 3, pseudogene)
- CYP19A1 (cytochrome P450 family 19 subfamily A member 1)
- CTSB (cathepsin B)
- PNKD (PNKD metallo-beta-lactamase domain containing)
- NBR1 (NBR1 autophagy cargo receptor)
- BCL2L11 (BCL2 like 11)
- F3 (coagulation factor III, tissue factor)
- CCND1 (cyclin D1)
- KLB (klotho beta)
- STAG3 (STAG3 cohesin complex component)

Gene set: Ovarian Diseases
